# Astroependymal cell, Brain

Organism: Mus musculus
Source: CellMarker 2.0
Tissue: Brain
Condition: normal

Marker genes (1):
- Aqp4 (aquaporin 4): experiment (PMID 34719691)

Papers: Comprehensive analyses of RNA-seq and genome-wide data point to enrichment of neuronal cell type subsets in neuropsychiatric disorders. Molecular psychiatry 2021 (PMID 34719691)
